# tongue morphogenesis

Organism: Sus scrofa
Source: Gene Ontology annotations
Aspect: biological process
Evidence codes: IEA electronic annotation

The process in which the anatomical structures of the tongue are generated and organized. The tongue is the movable, muscular organ on the floor of the mouth of most vertebrates, in man other mammals is the principal organ of taste, aids in the prehension of food, in swallowing, and in modifying the voice as in speech.

Genes annotated directly (2):
- CYP26B1 (cytochrome P450 family 26 subfamily B member 1): involved in, IEA
- INTU (inturned planar cell polarity protein): involved in, IEA

Further genes annotated to more specific terms (1):
- SIX4 (SIX homeobox 4)

Identifier: GO:0043587
Synonyms: lingua morphogenesis
Parent terms: is a sensory organ morphogenesis; part of tongue development
Child terms with annotated genes: fungiform papilla morphogenesis (1)
